SMURF2 (Homo sapiens): relations recorded in curated interaction databases

SMURF2 interacts with ABCB6 (BIND) [PMID 15761153]; ABRAXAS2 (BIND/IntAct/BioGRID/HPRD) [PMID 15231748]; ACBD3 (IntAct/BioGRID/HPRD) [PMID 15231748]; ACOX3 (BIND/IntAct/BioGRID/HPRD) [PMID 15231748]; ACTA1 (IntAct) [PMID 18157088]; ACTA2 (BioGRID) [PMID 23973329]; ADAR (BioGRID) [PMID 35403872]; AIMP1 (BioGRID) [PMID 18448069]; AIMP2 (BioGRID) [PMID 27197155]; ANAPC5 (BIND/HPRD) [PMID 15761153]; AOC2 (BioGRID) [PMID 33961781]; ARHGAP5 (BIND/IntAct/BioGRID/HPRD) [PMID 15231748, 28514442, 33961781]; ARHGEF1 (BIND) [PMID 15761153]; ASH2L (BIND/HPRD) [PMID 15761153]; ATM (BioGRID) [PMID 33097595]; ATP5F1B (IntAct) [PMID 18157088]; AXIN1 (BioGRID) [PMID 20858899]; BCR (BioGRID) [PMID 35416325]; BRAF (BioGRID) [PMID 31015455]; BTRC (BioGRID) [PMID 24709419]; CANX (IntAct/BioGRID/HPRD) [PMID 15231748]; CCAR1 (IntAct) [PMID 18157088]; CCDC144BP (BioGRID) [PMID 33961781]; CCM2 (BioGRID) [PMID 19318350]; CNKSR2 (BioGRID) [PMID 29534682].
SMURF2 interacts with CUEDC1 (BIND/IntAct/BioGRID/HPRD) [PMID 15231748, 33099540, 33961781]; DAB2 (BIND/IntAct/BioGRID/HPRD) [PMID 15231748]; DAZAP2 (IntAct/BioGRID/HPRD) [PMID 15231748, 22070932]; DCAF6 (IntAct) [PMID 18157088]; DES (IntAct) [PMID 18157088]; DGCR2 (IntAct/BioGRID/HPRD) [PMID 15231748]; DNAJC10 (BioGRID) [PMID 23973329]; DSCR9 (IntAct) [PMID 35914814]; DVL2 (BioGRID/HPRD) [PMID 19379695, 29659741]; ECHS1 (IntAct) [PMID 18157088]; EEF1G (IntAct) [PMID 18157088]; EFNB1 (BioGRID) [PMID 23475958]; EGFR (BioGRID) [PMID 21750651, 32669362, 33762435]; EIF3E (IntAct) [PMID 18157088]; ENAH (BioGRID) [PMID 23973329]; EPHA1 (BIND/HPRD) [PMID 15761153]; ERBB2 (BioGRID) [PMID 35864174]; ESF1 (BioGRID) [PMID 23973329]; EZH2 (BioGRID) [PMID 30649914, 31948940]; FBXL15 (IntAct/BioGRID) [PMID 21572392]; FHL2 (IntAct) [PMID 18157088]; FKBP4 (BIND/HPRD) [PMID 15761153]; FLNB (BIND/IntAct/BioGRID/HPRD) [PMID 15231748]; FLNC (IntAct) [PMID 18157088]; FMN2 (BioGRID) [PMID 29659741].
SMURF2 interacts with FUBP1 (BioGRID) [PMID 27197155]; GAR1 (BIND) [PMID 15761153]; GFM1 (IntAct) [PMID 18157088]; GKN2 (BioGRID) [PMID 15761153]; GLIS3 (BioGRID) [PMID 26147758]; GMEB1 (IntAct) [PMID 18157088]; GNG2 (BIND/HPRD) [PMID 15761153]; GSK3B (BioGRID) [PMID 19481076, 33168412]; H2AX (BioGRID) [PMID 31533041]; HDGFL3 (BIND/HPRD) [PMID 15761153]; HERC5 (BioGRID) [PMID 35671810]; HIF1A (BioGRID) [PMID 34611473]; HNRNPL (BioGRID) [PMID 28611215]; HSPB1 (BioGRID) [PMID 21967197]; ID1 (BioGRID) [PMID 21933340, 33990575]; ID3 (BioGRID) [PMID 21933340]; IFNLR1 (BioGRID) [PMID 36379255]; ILF2 (BioGRID) [PMID 23973329]; ING2 (BIND/HPRD) [PMID 15761153]; IRF3 (BIND/HPRD) [PMID 15761153]; IRF8 (BIND/HPRD) [PMID 15761153]; ITGB1BP1 (BioGRID) [PMID 28049720]; KCTD12 (BioGRID) [PMID 23973329]; KIAA1549 (BioGRID) [PMID 31015455]; KIF11 (BioGRID) [PMID 35692762].
SMURF2 interacts with KLF5 (BioGRID) [PMID 21953463, 34035464]; KRIT1 (BioGRID) [PMID 33961781]; LAPTM5 (BIND/IntAct/BioGRID/HPRD) [PMID 15231748]; LATS1 (BioGRID) [PMID 24107629]; LDLRAD4 (IntAct/BioGRID) [PMID 26186194, 28514442, 33961781]; LINGO2 (IntAct/BioGRID) [PMID 28514442, 33961781]; LMCD1 (IntAct) [PMID 18157088]; LMNA (BioGRID) [PMID 29405587]; MARS2 (IntAct/BioGRID) [PMID 28514442, 33961781]; MAVS (BioGRID) [PMID 24729608]; MLXIPL (BioGRID) [PMID 31409643]; MRPL19 (BIND/IntAct) [PMID 15761153, 18157088]; MRPL2 (IntAct) [PMID 18157088]; MRPL41 (IntAct) [PMID 18157088]; MRPS22 (BioGRID) [PMID 23973329]; MRPS23 (BioGRID) [PMID 23973329]; MRPS31 (BioGRID) [PMID 23973329]; MRPS7 (BioGRID) [PMID 23973329]; MYBPC3 (IntAct) [PMID 18157088]; MYLK2 (BioGRID) [PMID 23973329]; MYOZ1 (IntAct) [PMID 18157088]; N4BP3 (BIND) [PMID 15231748]; NDUFA1 (IntAct) [PMID 18157088]; NEB (IntAct) [PMID 18157088]; NEBL (IntAct) [PMID 18157088].
SMURF2 interacts with NEDD4 (IntAct/DIP/BioGRID) [PMID 15496141, 25438670, 28514442, 33961781]; NEDD8 (BioGRID) [PMID 28169289]; NEDD9 (BioGRID) [PMID 20825672]; NEK6 (BIND/HPRD) [PMID 15761153]; NKIRAS1 (BIND/HPRD) [PMID 15761153]; NOMO1 (IntAct) [PMID 18157088]; NR4A1 (BioGRID) [PMID 33990575]; NRAS (BIND/HPRD) [PMID 15761153]; PARD6A (IntAct/HPRD) [PMID 19379695]; PARP1 (BioGRID) [PMID 32167680, 33734501]; PAWR (BioGRID) [PMID 33961781]; PDE4B (BioGRID) [PMID 29100790]; PIAS3 (BioGRID) [PMID 26679521]; PKHD1 (BioGRID) [PMID 28798345]; PPID (BIND/HPRD) [PMID 15761153]; PRICKLE1 (HPRD) [PMID 19379695]; PRICKLE2 (HPRD) [PMID 19379695]; PRKN (BioGRID) [PMID 35509820]; PRMT1 (BioGRID) [PMID 26126536]; PTCH1 (BioGRID) [PMID 25092867]; QPRT (BioGRID) [PMID 28724915]; RAB13 (BIND/HPRD) [PMID 15761153]; RAB14 (BIND/HPRD) [PMID 15761153]; RAB17 (BIND/HPRD) [PMID 15761153]; RAB22A (BIND/HPRD) [PMID 15761153].
SMURF2 interacts with RAB25 (BIND/HPRD) [PMID 15761153]; RAC1 (BIND/BioGRID) [PMID 15761153]; RAN (BIND/HPRD) [PMID 15761153]; RAP1B (HPRD) [PMID 17318188]; RASD2 (BIND/HPRD) [PMID 15761153]; RASL12 (BIND/HPRD) [PMID 15761153]; RBM14 (BioGRID) [PMID 23973329]; RHOA (IntAct/BioGRID) [PMID 17719543, 20026602, 21402695, 34901393]; RHOD (BIND/HPRD) [PMID 15761153]; RLIM (BioGRID) [PMID 21945933]; RNF11 (BIND/IntAct/BioGRID/HPRD) [PMID 14562029, 14755250, 15231748, 20676133, 28292929, 31985874]; RNF111 (BIND/IntAct/BioGRID/HPRD) [PMID 15231748]; RNF14 (BIND) [PMID 15761153]; RNF2 (BIND/HPRD) [PMID 15761153]; RNF20 (BioGRID) [PMID 22231558, 33097595]; RPS19 (BioGRID) [PMID 33961781]; RPS2 (BioGRID) [PMID 33961781]; RPS27A (IntAct/DIP/BioGRID/HPRD) [PMID 14755250, 23973329, 25438670]; RPSA (BioGRID) [PMID 33961781]; RRAS2 (BIND/BioGRID/HPRD) [PMID 15761153]; RTN4IP1 (IntAct/BioGRID) [PMID 32296183]; RUNX2 (BioGRID) [PMID 21402695]; RUNX3 (BioGRID/HPRD) [PMID 15138260]; SATB1 (BioGRID) [PMID 30742943]; SEMG2 (IntAct/BioGRID) [PMID 28514442, 33961781].
SMURF2 interacts with SETD7 (BioGRID) [PMID 27292644]; SF3A2 (BIND/IntAct/BioGRID/HPRD) [PMID 15231748]; SIRT1 (BioGRID) [PMID 32361710]; SIX3 (BioGRID) [PMID 33264103]; SKI (BioGRID) [PMID 28468752]; SKIL (BioGRID/HPRD) [PMID 11389444, 15221015]; SLA2 (BIND) [PMID 15761153]; SLC25A5 (BioGRID) [PMID 23973329]; SLC25A6 (BioGRID) [PMID 23973329]; SMAD1 (BIND/IntAct/DIP/BioGRID/HPRD) [PMID 11016919, 11158580, 14701756, 15221015, 15231748, 15761153 and 5 more]; SMAD2 (BIND/IntAct/DIP/BioGRID/HPRD) [PMID 11016919, 11158580, 11389444, 15221015, 15231748, 15761153 and 9 more]; SMAD3 (BIND/IntAct/BioGRID/HPRD) [PMID 11016919, 11158580, 11389444, 15221015, 15761153, 18729074 and 7 more]; SMAD4 (BioGRID) [PMID 23973329, 28468752]; SMAD5 (BIND/IntAct/BioGRID/HPRD) [PMID 15221015, 15231748, 20484049, 28514442, 33961781]; SMAD6 (BIND/IntAct/BioGRID/HPRD) [PMID 15221015, 15231748, 15761153, 24850914]; SMAD7 (BIND/IntAct/DIP/BioGRID/HPRD) [PMID 11163210, 14722617, 15221015, 15231748, 15761153, 16061177 and 14 more]; SMAP1 (BIND/HPRD) [PMID 15761153]; SMARCA2 (BioGRID) [PMID 23973329]; SMURF1 (IntAct/BioGRID) [PMID 18927080, 21897371, 27086113, 28514442, 33961781]; SNCA (BioGRID) [PMID 30021006]; SNRNP70 (IntAct/BioGRID/HPRD) [PMID 15231748]; SOCS6 (BIND/HPRD) [PMID 15761153]; SPART (IntAct/BioGRID/HPRD) [PMID 15231748, 19307600]; SQSTM1 (IntAct) [PMID 18157088]; SRSF4 (BIND/HPRD) [PMID 15761153].
SMURF2 interacts with STAMBP (IntAct/BioGRID) [PMID 14755250]; TCAP (IntAct) [PMID 18157088]; TFPI2 (IntAct/BioGRID/HPRD) [PMID 15231748]; TGFBR1 (BioGRID/HPRD) [PMID 11163210, 21791611, 22624557, 23973329, 25149540, 26679521 and 2 more]; TGFBR2 (BioGRID) [PMID 11163210, 25149540, 35017630]; TMEM139 (BIND/IntAct/BioGRID/HPRD) [PMID 15231748]; TNFRSF1B (BioGRID/HPRD) [PMID 18671942]; TNNI2 (IntAct) [PMID 18157088]; TNNI3 (IntAct) [PMID 18157088]; TNNT1 (IntAct) [PMID 18157088]; TNPO3 (IntAct/BioGRID/HPRD) [PMID 15231748]; TOP2A (BioGRID) [PMID 28611047]; TOP3B (BioGRID) [PMID 35748872]; TRAF2 (BioGRID/HPRD) [PMID 18671942]; TRAF4 (BIND/IntAct/BioGRID/HPRD) [PMID 15231748, 23973329, 35692762, 35864174]; TRIM28 (BioGRID) [PMID 35406379]; TRIM67 (BioGRID) [PMID 36215168]; TSSK4 (BIND/HPRD) [PMID 15761153]; TTC3 (IntAct/BioGRID) [PMID 30696809]; TTN (IntAct) [PMID 18157088]; TXNIP (BIND/IntAct/BioGRID/HPRD) [PMID 15231748]; UBA52 (IntAct/DIP/BioGRID/HPRD) [PMID 14755250, 23973329, 25438670]; UBB (IntAct/DIP/BioGRID/HPRD) [PMID 14562029, 14755250, 17719543, 23973329, 25438670]; UBC (IntAct/DIP/BioGRID/HPRD) [PMID 14755250, 19343052, 23644597, 23973329, 25438670, 25723849 and 3 more]; UBE2D1 (BioGRID) [PMID 20858899, 24709419, 25723849, 32669362].
SMURF2 interacts with UBE2D2 (BioGRID) [PMID 25723849, 27182664]; UBE2D3 (BioGRID) [PMID 20484049, 20858899, 21402695, 23644597, 25438670, 25723849 and 5 more]; UBE2G1 (BIND/BioGRID) [PMID 15761153]; UBE2I (BioGRID) [PMID 26679521]; UBE2L3 (BIND/BioGRID) [PMID 16061177, 17719543, 17996703, 20858899, 25723849, 26949039 and 5 more]; UBE2M (BioGRID) [PMID 27086113]; USP15 (BioGRID) [PMID 22344298, 26435193]; USP35 (BioGRID) [PMID 36357379]; UXT (IntAct) [PMID 18157088]; VIRMA (BioGRID) [PMID 29507755]; XPO1 (BioGRID) [PMID 27197155]; YBX1 (BioGRID) [PMID 23973329]; YY1 (BioGRID) [PMID 24803334, 34267179]; ZBTB44 (BIND/HPRD) [PMID 15231748].
SMURF2 is in a complex with RNF11 (CORUM) [PMID 14755250]; SKIL (CORUM) [PMID 11389444]; SMAD3 (CORUM) [PMID 11389444]; SMAD7 (CORUM) [PMID 11163210]; STAMBP (CORUM) [PMID 14755250]; TGFBR1 (CORUM) [PMID 11163210]; TGFBR2 (CORUM) [PMID 11163210].